Organism: Bos taurus
Source: Gene Ontology annotations
Aspect: molecular function
Evidence codes: IEA electronic annotation

Genes annotated directly (1):
- GRM7 (glutamate metabotropic receptor 7): enables, IEA

GO term: serine binding
Binding to 2-amino-3-hydroxypropanoic acid.
Identifier: GO:0070905
Synonyms: Ser binding
Parent terms: is a amino acid binding; is a carboxylic acid binding; is a cation binding
